Organism: Homo sapiens
Source: Enrichr
Each entry lists proteins that physically interact with the named protein or belong to its complex.

## DTNBP1
Genes: BLOC1S5, BLOC1S6, SNAPIN, TXLNB, BLOC1S1, BLOC1S3, LAMC2, SYBU

## GAPDH
Genes: PCMT1, TPI1, PGAM2, SCP2, ENO1, ENO3

## USE1
Genes: ZW10, NBAS, SCFD2, SCFD1, STX18, RINT1, BNIP1

## MIS12
Genes: SPC24, PMF1, NUF2, KNL1, NSL1, ZWINT, SPC25, NDC80

## CENPH
Genes: CENPU, CENPN, CENPO, ITGB3BP, CENPT

## CSTF2
Genes: PCF11, CSTF3, PAPOLB, PAPOLA, CSTF2T

## KAT2A
Genes: ZZZ3, TADA2A, KAT2B, TADA3, YEATS2, SGF29, KAT14, MBIP

## LDHAL6B
Genes: MDH2, ARF1, AK2, UPP1, ATOX1

## ENO2
Genes: HINT1, FABP5, GSTO2, TAGLN2, GAPDH

## HIBCH
Genes: QDPR, ACOT9, MACROD1, TBCA, FAH

## FKBP1B
Genes: AHCY, TAGLN3, ENO1, TBCA, ENO3, HIBCH, SOD1

## GNPTG
Genes: ANAPC13, ANAPC15, CFAP97, GNPTAB, CDC26, CDC16, FBXO5

## IQGAP1
Genes: MYO5C, MYO5B, MYL6B, SPTBN1, PALM2AKAP2

## ARPC2
Genes: ARPC1A, ACTR3, ACTR2, ARPC3, ARPC1B

## DPYSL5
Genes: GNG2, DPYSL2, MAPT, DPYSL3, CAMK2A, VSNL1, CRMP1

## OSGEP
Genes: LAGE3, TP53RK, MFAP3, GON7, TPRKB

## PLXNA3
Genes: GALNT13, CNTNAP3, ENTPD6, CHST10, CACNA2D2, PLXNA1

## SRI
Genes: PCMT1, HINT1, TPI1, MPI, SOD1

## TMED10
Genes: TMED9, TMED4, TMED3, TMED2, TMED1, TICAM2, TMED5

## TMED2
Genes: TMED9, TMED4, TMED3, TMED1, TICAM2, TMED5

## TAF6L
Genes: TAF5L, TADA1, SUPT20H, SUPT7L, SUPT3H

## FASTKD2
Genes: TRUB2, MRPL4, RCC1L, PTCD1, MTERF3

## ZFP41
Genes: LRP4, LTBP1, LRP1B, AGRN, FBLN5

## GNA11
Genes: YES1, LYN, GNB1, GNAQ, GNB2, GNB4, EPHA2

## NEK2
Genes: CDC23, ANAPC15, ANAPC16, CDC26, CDC16, ANAPC10, ANAPC2

## ARPC5L
Genes: ARPC1A, ACTR2, ARPC3, ARPC2, ARPC1B

## ARPC5
Genes: ARPC1A, ACTR2, TPPP3, ARPC3, ARPC2, ARPC1B, ARPC5L

## DHX30
Genes: STAU2, IMP4, MPHOSPH10, TENT4B, RIOX2, LARP7, RPF2, NOP56

## MYO19
Genes: DENND2B, PLEKHG3, MYO5C, NEXN, MYO5A, MYO5B, SORBS2, ZBTB20

## DCTN1
Genes: DCTN6, ACTR1B, DCTN3, DCTN2, DCTN5, DCTN4, ACTR10, ACTR1A

## POLR2G
Genes: CTDP1, RPRD1A, POLR2E, POLR2F, RPAP2

## VSNL1
Genes: DPYSL2, HPCA, MAPT, STX1B, SYN1, SNCB

## DCLK1
Genes: HPCA, MAPT, DPYSL3, CAMK2A, VSNL1, CDH13, SNAP91, L1CAM

## MAGEA1
Genes: ANKRD17, MAGEB3, FBXL18, MAGEB4, HSPBAP1, ANKHD1, MAGEB6

## SAFB2
Genes: KHDRBS1, ZNF638, ZNF326, RBMX, HNRNPA3, HNRNPA1, SAFB

## RBM39
Genes: DDX46, PPIG, SRSF5, PRPF40A, SRSF6, CDC73, SRSF11

## SRSF2
Genes: RBM39, SRSF3, SRSF4, ACIN1, SRSF6, SRSF7, SRRM2

## CORO1B
Genes: PLEKHG3, ACTG1, CFL1, MYO5B, CWC27, SPTBN1, CORO1C, SSH2

## SORBS2
Genes: ABLIM1, MYO5C, NEXN, MYO5A, MYO5B, COBL, TWF1

## PPP1R9B
Genes: CFL2, ACTN1, TWF1, PPP1R9A, CORO1C, SSH2


Collection: huMAP
